TEMOZOLOMIDE
Homo sapiens, Harmonizome dataset DGIdb Drug Targets 2026

Link: https://dgidb.org/results?searchType=drug&searchTerms=TEMOZOLOMIDE
Set type: drug
Association: protein-drug associations by data aggregation and curation
Measurement: association by data aggregation

Genes (22):
SLFN11, RAD51B, H2AX, MGMT, SLC12A2, ATRX, MSH6, TSC2, BRCA2, CDKN2A, ATM, CSF2, ATR, GSTP1, PRL, HDAC4, PTEN, ALK, MYC, TP53, PIK3CA, IDH1
